# erythrokeratodermia variabilis et progressiva 3

Organism: Rattus norvegicus
Source: Rat Genome Database disease ontology annotations
Evidence codes: ISO sequence orthology

An erythrokeratodermia variabilis that is characterized by normal skin at birth but develop hyperpigmentation and scaling at sites of friction in childhood, with progression to near-confluent corrugated hyperkeratosis, palmoplantar keratoderma, and transient figurate erythema and that has material basis in heterozygous mutation in the gene encoding connexin-43 (GJA1) on chromosome 6q22.

Genes annotated directly (1):
- Gja1 (gap junction protein, alpha 1): ISO from OMIM; ISO from ClinVar PMID:11470490

Identifier: DOID:0080249
Synonyms: MIM:617525
Parent terms: is a erythrokeratodermia variabilis; is a autosomal dominant disease
